# L-Canavanine

Organism: Homo sapiens
Source: Probes & Drugs

Targets (8):
- BLM (BLM RecQ like helicase): biochemical pActivity 4.35
- CHRM1 (cholinergic receptor muscarinic 1): biochemical pActivity 5.1
- CYP3A4 (cytochrome P450 family 3 subfamily A member 4): biochemical pActivity 7.4
- LMNA (lamin A/C): biochemical pActivity 4.88
- NFKB1 (nuclear factor kappa B subunit 1): biochemical pActivity 5.3
- NFO: biochemical pActivity 6.2
- RECQL (RecQ like helicase): biochemical pActivity 6.75
- SMN1 (survival of motor neuron 1, telomeric): biochemical pActivity 5.35
